# efferent arteriole of mature renal corpuscle

Organism: Mus musculus
Source: Alliance of Genome Resources curated wild-type expression
Aspect: anatomical structure

Genes expressed here (9):
- Lmo7 (LIM domain only 7): (TS26, RNA in situ) PMID:16498405
- Ren1 (renin 1 structural): (TS26, RNA in situ) PMID:16498405; (TS26, RNA in situ)
- Akr1b7 (aldo-keto reductase family 1, member B7): (TS26, RNA in situ) PMID:16498405; (TS26, RNA in situ)
- Ptp4a3 (protein tyrosine phosphatase 4a3): (TS26, RNA in situ)
- Igfbp5 (insulin-like growth factor binding protein 5): (TS26, RNA in situ) PMID:16498405
- Myh11 (myosin, heavy polypeptide 11, smooth muscle): (TS28, RNA in situ)
- Actc1 (actin, alpha, cardiac muscle 1): (TS28, RNA in situ)
- Efnb2 (ephrin B2): (TS28, knock-in reporter) PMID:11729236
- Depp1 (DEPP1 autophagy regulator): (TS26, RNA in situ)

Identifier: EMAPA:28275
Parent terms: part of mature renal corpuscle; part of renal venous system; part of renal small blood vessel
